nucleobase transmembrane transporter activity
Sus scrofa, Gene Ontology annotations

Enables the transfer of a nucleobase, any nitrogenous base that is a constituent of a nucleoside, nucleotide, or nucleic acidfrom one side of a membrane to the other.

Identifier: GO:0015205
Parent terms: is a transmembrane transporter activity
Child terms with annotated genes: purine nucleobase transmembrane transporter activity (4); pyrimidine nucleobase transmembrane transporter activity (4); nucleobase:monoatomic cation symporter activity (3)
Aspect: molecular function
Evidence codes: IEA electronic annotation

Genes annotated directly (1):
- SLC29A2 (solute carrier family 29 member 2): enables, IEA

Further genes annotated to more specific terms (3):
- SLC28A3 (solute carrier family 28 member 3)
- SLC28A1 (solute carrier family 28 member 1)
- SLC28A2 (solute carrier family 28 member 2)
